# ubiquitin-dependent endocytosis

Organism: Aspergillus nidulans FGSC A4
Source: Gene Ontology annotations
Aspect: biological process
Evidence codes: IBA biological aspect of ancestor; IEA electronic annotation

Endocytosis of a protein that requires the substrate to be modified by ubiquitination. Several plasma membrane proteins, including cell surface permeases and some receptors, are targeted for internalization by endocytosis, and are thereafter delivered to the vacuole or lysosome, where they are degraded.

Genes annotated directly (1):
- hulA: involved in, IEA

Genes annotated directly: involved in, IBA (10):
- ANIA_00056 (alpha-arrestin artA)
- ANIA_01089 (protein artB)
- ANIA_01741 (uncharacterized protein)
- ANIA_03302 (protein artF)
- ANIA_05453 (arrestin (or S-antigen), N-terminal domain protein)
- ANIA_08222 (uncharacterized protein)
- ANIA_09105 (arrestin-like protein artD)
- apyA
- creD
- palF

Identifier: GO:0070086
Synonyms: ubiquitin-mediated endocytosis
Parent terms: is a endocytosis; is a protein transport; is a protein localization to organelle; is a establishment of protein localization to organelle
